Organism: Drosophila melanogaster
Source: Gene Ontology annotations
Aspect: molecular function
Evidence codes: IDA direct assay; IEA electronic annotation; NAS non-traceable author statement

Genes annotated directly (7):
- CG11110 (uncharacterized protein): enables, NAS PMID:12191769
- CG7791 (uncharacterized protein): enables, NAS PMID:12191769
- CG9240 (uncharacterized protein): enables, NAS PMID:12191769
- Spp: enables, IDA PMID:17517891
- SppL: enables, IDA PMID:17517891
- twr (twisted bristles roughened eye): enables, IEA
- UQCR-C1 (Ubiquinol-cytochrome c reductase core protein 1): enables, NAS PMID:12191769; IEA

GO term: signal peptidase activity
An endopeptidase that cleaves a hydrophobic, N-terminal signal or leader sequences from mitochondrial, secreted and periplasmic proteins.
Identifier: GO:0009003
Parent terms: is a endopeptidase activity
